# X-linked chronic granulomatous disease

Organism: Rattus norvegicus
Source: Alliance of Genome Resources disease annotations
Evidence codes: IEA electronic annotation

A chronic granulomatous disease characterized by X-linked inheritance that has material basis in mutation in the CYBB gene on chromosome Xp21.1-p11.4.

Associated genes (1):
- Cybb (cytochrome b-245 beta chain): implicated via orthology, IEA based on CYBB (Hsa), Cybb (Mmu)

Identifier: DOID:0070195
Synonyms: CDGX; CGDX; X-linked chronic granulomatous disease, cytochrome B-negative
Parent terms: is a X-linked recessive disease; is a chronic granulomatous disease
